Organism: Homo sapiens
Source: ChEA3 tissue library, heart
Content: genes co-expressed with the factor in samples of this tissue

Co-expressed genes (300):
HOXC8, LCE3A, HOXC9, CHRNG, XKR3, MYMK, SCRG1, COL11A1, SERPINB7, NLGN4Y, RNASEH2CP1, AGGF1P10, KCNK2, FOXE1, RP11-255I10.1, AKAP14, RP11-849F2.10, Z69890.1, NR0B1, HOXC5, OR10A6, FGF20, ACAN, GSTA3, CHRNA1,
RP11-131K17.1, PRSS12, CH507-9B2.2, HOXA5, POSTN, RP11-834C11.12, TEX36, MKX, NUCKS1P1, EN1, RP11-439A17.5, TGM5, HOXC4, AC226119.4, IL20RB, RP11-51L5.2, CLEC6A, PAGE4, RP11-22C11.1, IL26, RP11-366M4.1, RP1-292B18.1, RP11-972K6.1, RPS10P20, DLX5,
PNRC2P1, SCML2P1, CTC-281F24.2, SETP21, PIWIL2, RPL23AP61, RPL12P13, GALNT12, DMRTA2, RP11-318G8.2, RPL21P134, KCNH5, CRH, S100Z, TRAPPC13P1, YWHAZP2, KRT18P40, RP11-341N2.5, MNX1, RP1-153P14.3, KPRP, RPS19, DEFA6, ZSWIM2, MTATP8P1,
HOXA13, CTD-2302E22.1, SULF1, LMX1A, DAQB-143M3.10, HSFY3P, B3GNT4, CLDN22, FOXP3, BOD1L2, CAPN12, PAICSP7, BANF1P3, POU5F1B, RSPO2, DEGS2, TNP1, MAGEA3, FOXQ1, GS1-393G12.13, RP11-758I14.3, XAGE2, RP11-443I9.1, RP11-255B23.1, RSPH9,
GTF2IRD1P1, SH2D7, C1orf87, CATSPERH, CCDC74BP1, RPS27A, OTX2, AP000568.2, GS1-309P15.4, TBCAP3, RP11-310H4.6, CNTD1, GGT8P, RP11-325P15.2, RP11-49I11.3, RP11-420J11.1, CLEC1B, ATP6V1C2, PSMC1P10, AC027612.4, KRT18P11, RP11-529J17.3, RP11-289K10.1, PCMTD1P7, RP11-290O12.1,
RPL23AP38, RPL37A, RP11-306I1.1, RPL37P15, NACA4P, RPS6P22, ZBED2, AC009245.3, EME1, S100A14, RPL31P11, TFAP2A, CIMIP2A, RP3-445O10.1, CST4, FSCN3, RPS23, GPR37L1, TRGV8, MMACHC, KRT34, RPL10AP6, RPL23AP57, FRG1CP, CXADRP3,
EIF2S2, APOC1P1, PCDH11Y, PRAC1, NEUROD1, PABPC3, RPL23AP31, RNASEK-C17orf49, AC105342.1, RP11-356M20.2, KLLN, RP11-561B11.2, RP11-400K9.1, HOXC11, XXBAC-BCX105D18.9, ATP12A, RP11-734E19.1, AARD, SLC6A15, RP11-468E2.2, NKAIN4, RP11-112J1.1, TRGV7, MOCOS, RP11-179A10.2,
CLDN10, ARL6IP1P3, BRF2, GABRG2, NGEF, RPS15AP5, CTD-2192J16.22, OXGR1, S1PR5, AC009502.1, CTB-31N19.4, CABP7, RP11-58A17.3, DDTL, TTC22, CT45A2, GATC, RPS2P55, MYOD1, RPL17-C18orf32, PROSER2, ARL4D, RPS2P7, PITX1, TOMM20L,
RPS27P29, RPL23P10, RP1-190J20.2, RPL21P129, FIMP1, HMGB3P17, RP11-436H11.1, OR7E35P, RP11-346D6.4, RP11-350G24.2, PPT2-EGFL8, RPS20P1, RPSAP4, RP11-49I11.2, KCNJ9, DMRT1, GCC1, GGACT, HPCA, COMP, RP3-347M6.2, RP11-1085N6.1, KRT18P51, RP11-432M8.18, RP11-312J18.5,
P2RX5-TAX1BP3, CXCL14, DUX4L37, NAP1L1P3, DPPA3, RP11-329N22.2, MED15P9, ZNF736P9Y, OR7E116P, HOXD13, EIF5AL1, RP13-266I11.1, AMELY, DRGX, RPS28, CMTM7, GVINP2, MMP3, KRT18P42, TMSB4Y, STK33P1, UNC93B3, P2RY11, KMO, RP5-928E24.4,
RP11-486M3.3, RP11-719K4.3, RP11-16L9.1, TXNDC8, RP13-235E23.1, RP11-253E3.1, BRD7P5, LRRC75A, CTB-96E2.2, ST13P12, UNC93A, RP11-93K22.1, RP11-681L4.2, ASPHD2, ENPP7P9, RPL6P29, SST, SNX6P1, RPL36A, FRG1KP, FOXJ1, GPR87, ADGRA1, SLC19A1, MYBPH,
LRRC72, RP11-803B1.2, ERN2, RP11-297L17.6, PFDN4, SNX22, SLC30A8, RP11-373E16.1, EGFL6, RPL35P1, OR7E22P, HOXD11, SNRPF, SOX21, RP11-5O23.1, RP4-607J2.1, TMEM92, PCMTD1P2, HPGD, EIF2S2P3, RP11-510I21.1, UBTFL8, RP3-393E18.1, RPL23AP46, CENPW

Transcription factor: SRY (sex determining region Y)
